# membrane assembly

Organism: Caenorhabditis elegans
Source: Gene Ontology annotations
Aspect: biological process
Evidence codes: IBA biological aspect of ancestor; IMP mutant phenotype

The aggregation, arrangement and bonding together of a set of components to form a membrane.

Genes annotated directly (1):
- fld-1 (TLC domain-containing protein fld-1): involved in, IMP PMID:30509349; IBA

Genes annotated directly: involved in, IBA (4):
F41H10.5, K12H6.6, M02B1.3, Y48G8AL.13

Further genes annotated to more specific terms (15):
vps-60, nlg-1, ima-2, cnep-1, let-92, cav-2, lpin-1, cav-1, R12C12.5, rbm-39, chmp-7, lem-4, vps-20, vps-32.1, lem-2

Identifier: GO:0071709
Parent terms: is a cellular component assembly; is a membrane organization; part of membrane biogenesis
Child terms with annotated genes: membrane raft assembly (2); nuclear membrane reassembly (12); postsynaptic membrane assembly (1); presynaptic membrane assembly (1)
